Gene list: cd3gamma deficiency
Species: Homo sapiens
Database: Harmonizome dataset DISEASES Text-mining Gene-Disease Association Evidence Scores
Description: A severe combined immunodeficiency an autosomal recessive immunodeficiency caused by mutations in the gene coding for T-cell surface glycoprotein CD3gamma chain precursors. Patients with CD3gamma deficiency have a severe defect in the expression of the T-cell receptor CD3-complex. Affected patients have decreased T-cell numbers and function; B cells are variably affected. (Human Disease Ontology, DOID_0060018)
Set type: disease
Association: gene-disease associations from automated text-mining of biomedical literature
Measurement: association by text-mining

Genes (6):
- CD3G (CD3 gamma subunit of T-cell receptor complex)
- CD3D (CD3 delta subunit of T-cell receptor complex)
- TRAC (T cell receptor alpha constant)
- CD69 (CD69 molecule)
- CD4 (CD4 molecule)
- CD40LG (CD40 ligand)
